Organism: Homo sapiens
Source: MSigDB 2026.2.Hs, KEGG legacy pathways

Members (159):
POLR1H, POLR3B, NME4, PPAT, POLR2C, NT5C3A, ADK, IMPDH2, GUCY2F, PDE6D, PRPS2, PNPT1, GUCY1A2, PRPS1, PRIM2, PDE7B, ITPA, NUDT5, PAPSS1, PDE7A, PKLR, GUCY1A1, ADPRM, POLR2D, ENTPD6,
ENTPD4, ADCY2, POLR2B, ENTPD1, PDE1A, AK5, ADA, RRM1, POLE, NT5E, POLR1D, ATIC, POLR2J2, NME3, PDE5A, PDE8A, ENTPD8, POLR3H, PDE4A, NUDT9, PRIM1, NUDT2, GMPR, NPR2, NT5C,
PKM, XDH, PRPS1L1, POLE3, NME7, ENTPD5, PDE4C, NT5M, POLA2, DCK, POLE4, PAICS, AMPD3, ADSS1, PNP, NPR1, POLR3GL, POLR2H, POLR2J, DGUOK, POLR2J3, POLR1C, PAPSS2, POLR1E, GUCY1B1,
AMPD2, ENTPD3, ADCY7, PDE10A, PDE4D, PDE9A, APRT, POLR3F, POLR2A, POLR2K, NT5C2, NT5C1A, PDE1B, GDA, POLR2I, POLR3D, GUCY2C, ADSS2, POLA1, POLR3A, PDE2A, AK2, POLD4, GART, NME1,
POLR1B, URAD, POLR3K, NME1-NME2, POLE2, ADSL, NT5C1B, AK4, NME6, POLR1A, PDE1C, PDE8B, PDE11A, HPRT1, ENTPD2, PDE6C, POLR3C, RRM2B, ALLC, AMPD1, PDE4B, PDE3A, IMPDH1, GMPR2, GUK1,
PDE6H, ADCY3, GUCY2D, NME2, POLR2L, PRUNE1, POLR3G, RRM2, ENPP3, ADCY1, POLD3, PDE6B, POLD2, AK7, ADCY6, FHIT, ENPP1, NME5, PDE6G, POLR2E, POLR2F, ADCY9, ADCY10, POLD1, PDE6A,
ADCY8, ADCY5, PFAS, ADCY4, PDE3B, POLR2G, AK1, GMPS, CANT1

Gene set: KEGG_PURINE_METABOLISM
Purine metabolism
Exact source: hsa00230
